FOXD4L5 (forkhead box D4 like 5)
Homo sapiens, ChEA3 tissue library, heart

Content: genes co-expressed with the factor in samples of this tissue

Co-expressed genes (300):
RP13-401N8.3, APOC4, RP11-79L9.2, LDLRAD1, CLEC4M, RNASEH1P2, BMS1P11, MEIS3P2, SERINC4, DNM1P34, STAG3L1, BMS1P9, FERP1, EMB, STAT2, PKD2, SCARB2, ANKIB1, SEMA3C, DDR2, GNS, ASPH, PCYOX1, DND1P1, STON1,
EVC, POLH, AC090094.1, RBM43, TWF1, TIMP2, HEG1, SERINC1, DNAI3, DSTNP1, ITGB1, LAMP2, CAMK2N2, CDH11, LRP1, NIPAL2, CNST, CTAGE15, RUNX1, ANTXR1, RP11-686D22.3, ASAP2, MMP2, CALHM5, ATRN,
PTGFR, FAM171B, ZMAT3, TRPA1, FKTN, DPP4, DTD2, GTF2H1, FKBP9, NSF, SPOCK1, GLT8D2, ATP8B2, TLR6, KLB, RP11-686D22.7, GSDME, RP11-12J10.3, RP11-438J1.1, CCDC80, PCDHGB5, CALD1, BTBD19, LIMA1, ZHX1,
HGSNAT, PRKCA, P2RX6, IFNAR1, EDIL3, THBS2, RP11-177C12.1, TGOLN2, LACC1, UGGT1, CROT, EDA2R, CNTNAP1, GNAQ, IGF2R, SLC9D1, TSHZ3, AC013264.1, ADCY7, CLCA2, PRRX1, MYO1B, TBC1D9, LIPA, AQP7P1,
GBP3, CTD-2514C3.1, WDFY1, RECK, GLS, HMCN1, MMP14, SLC39A6, AKR1C3, GOPC, ALDH1L2, MRC2, BACE2, COL1A2, ATP10D, SLC25A43, GALNT10, NNMT, FAP, EOGT, CERCAM, GNG12, HDLBP, MYOF, FSCN2,
TWSG1, GXYLT1P3, AOC4P, LRP12, TPST1, VPS41, FAM8A1, FSTL1, TTC8, GXYLT2, LTBP2, SLC2A10, PCDHGA12, PARD3B, USP40, CCDC110, NRBF2, CDK15, KLHL5, TRIM38, EVA1A, EGFR, CYBRD1, PICALM, DNAJC3,
EHD2, STAT1, FAS, SUMF1, VAMP7, TMEM181, LINC00933, RP11-244H3.4, FKBP14, FAM194C, LOXL1, SYNC, MCFD2, DAB2, FANK1, ABCC1, CCDC170, SEC24D, ARHGAP20, ARHGAP21, ADAM9, TBK1, ANTXR2, HIF1A, GOLGA5,
STK17B, TMEM131, TRAM2, SFRP4, RP5-874C20.7, AL022067.1, CARM1LP, RP11-460E7.8, OSMR, MFAP5, MAP1A, SH3PXD2A, KIF3B, CFH, ZXDA, DOCK7, DIPK1A, HRH1, RAB23, C1orf198, ACVR1, SH2D4A, EDEM3, BZW1P2, SPARC,
CD200, PLXNB2, GGN, RP11-443P15.2, CALU, ASCC3, CATSPER2P1, EDEM1, GCLM, GBA1, CBLN3, CLMP, FHIP2A, TBC1D12, TNFAIP6, PLBD2, MICAL2, TSSK5P, SLC35B3, NONOP2, PIGV, LRP10, MAN2B2, PCDHGA4, SNTB2,
BTN3A3, FN1, SEL1L3, TIMM8AP1, SNX33, CRYZP1, MTCL3, GLIS3, CTAGE8, SOAT1, CTC-559E9.6, DEPDC7, RP11-420L9.2, ELOVL3, PHEX, BGN, SERAC1, STX2, PIGG, HFE, CAPN2, AP4E1, VGLL3, ATP2C1, MEX3B,
MFSD1, RAB22A, TBC1D2B, ABI3BP, EPB41L2, SNX31, NIPA1, ITGAV, TMEM130, ANKRD13A, AZI2, NQO1, COL5A2, SLC16A4, SNX25, CNOT6LP1, MET, COL4A2, RP11-632K20.7, EXT2, CRK, IFI16, FAM114A1, USP32, BCL2L2-PABPN1,
LAMB1, PIGK, TMEM47, THBS1, FAM3C2P, SPAG9, PLXDC2, COL4A4, ZNF117, DOCK10, TRAF3, FZD6, TMEM200A, CLSTN1, G6PD, SH3RF1, C1S, TMEM184C, TLR1, PTGIS, MALT1, AKR1B10, MAN1A1, ANXA5, NPIPA5
